# negative regulation of natural killer cell mediated cytotoxicity directed against tumor cell target

Organism: Canis lupus familiaris
Source: Gene Ontology annotations
Aspect: biological process
Evidence codes: IEA electronic annotation

Any process that stops, prevents, or reduces the frequency, rate, or extent of natural killer cell mediated cytotoxicity directed against tumor cell target.

Genes annotated directly (2):
- TGFB1 (transforming growth factor beta 1): involved in, IEA
- HAVCR2 (hepatitis A virus cellular receptor 2): involved in, IEA

Identifier: GO:0002859
Synonyms: down regulation of natural killer cell mediated cytotoxicity directed against tumor cell target; down-regulation of natural killer cell mediated cytotoxicity directed against tumor cell target; downregulation of natural killer cell mediated cytotoxicity directed against tumor cell target
Parent terms: is a negative regulation of natural killer cell mediated immune response to tumor cell; is a regulation of natural killer cell mediated cytotoxicity directed against tumor cell target; is a negative regulation of natural killer cell mediated cytotoxicity
Regulates: negatively regulates natural killer cell mediated cytotoxicity directed against tumor cell target
